Organism: Homo sapiens
Source: miEAA, NPInter mature

microRNAs (65):
- hsa-miR-4277
- hsa-miR-363-3p
- hsa-miR-125b-1-3p
- hsa-miR-31-3p
- hsa-miR-4270
- hsa-miR-4319
- hsa-miR-4266
- hsa-miR-93-3p
- hsa-miR-26b-3p
- hsa-miR-216a-3p
- hsa-miR-1226-3p
- hsa-miR-103a-2-5p
- hsa-miR-890
- hsa-miR-16-1-3p
- hsa-miR-107
- hsa-miR-1976
- hsa-miR-1302
- hsa-miR-519d-3p
- hsa-miR-15b-3p
- hsa-miR-1912-3p
- hsa-miR-505-3p
- hsa-miR-33b-3p
- hsa-miR-4260
- hsa-miR-513c-5p
- hsa-miR-6838-5p
- hsa-miR-340-3p
- hsa-miR-483-3p
- hsa-miR-519e-3p
- hsa-miR-613
- hsa-miR-3194-5p
- hsa-miR-515-3p
- hsa-miR-30e-3p
- hsa-miR-206
- hsa-miR-30a-3p
- hsa-miR-514b-3p
- hsa-miR-106b-3p
- hsa-miR-424-3p
- hsa-miR-597-5p
- hsa-miR-1263
- hsa-miR-2276-3p
- hsa-miR-1825
- hsa-miR-1243
- hsa-miR-17-3p
- hsa-miR-3173-3p
- hsa-miR-766-3p
- hsa-miR-3120-3p
- hsa-miR-106a-3p
- hsa-miR-20a-3p
- hsa-miR-4298
- hsa-miR-497-3p
- hsa-miR-142-3p
- hsa-miR-1913
- hsa-miR-125a-3p
- hsa-miR-195-3p
- hsa-miR-1185-5p
- hsa-miR-1-3p
- hsa-miR-324-3p
- hsa-miR-20b-3p
- hsa-miR-15a-3p
- hsa-miR-3148
- hsa-miR-30d-3p
- hsa-miR-544b
- hsa-miR-26a-2-3p
- hsa-miR-3138
- hsa-miR-526b-3p

microRNA set: FAM134A
